Organism: Homo sapiens
Source: DSigDB
Evidence: approved drug, ChEMBL activity

Targets (1):
- CYP2D6 (cytochrome P450 family 2 subfamily D member 6 (gene/pseudogene)): AC50 3981.07 nM; Potency 3981.1 nM

Compound: isopropamide
